lymphatic endothelial cell differentiation
Canis lupus familiaris, Gene Ontology annotations

The process in which a venous blood vessel endothelial cell acquires specialized features of a lymphatic vessel endothelial cell, a thin flattened cell that lines the inside surfaces of lymph vessels.

Identifier: GO:0060836
Parent terms: is a endothelial cell differentiation; part of lymph vessel development
Child terms with annotated genes: lymphatic endothelial cell fate commitment (2)
Aspect: biological process
Evidence codes: IEA electronic annotation

Genes annotated directly (2):
- PROX1 (prospero homeobox 1): involved in, IEA
- BMPR2 (bone morphogenetic protein receptor type 2): involved in, IEA

Further genes annotated to more specific terms (1):
PDPN
